GO term: glutathione-dependent sulfide quinone oxidoreductase activity
Species: Sus scrofa
Database: Gene Ontology annotations
Description: Catalysis of the reaction: a quinone + glutathione + H+ + hydrogen sulfide = a quinol + S-sulfanylglutathione.
Identifier: GO:0106436
Parent terms: is a oxidoreductase activity, acting on a sulfur group of donors, quinone or similar compound as acceptor
Aspect: molecular function
Evidence codes: IEA electronic annotation

Genes annotated directly (1):
- SQOR (sulfide quinone oxidoreductase): enables, IEA
